TOR1AIP2
Homo sapiens, miEAA, NPInter mature

microRNAs (83):
hsa-miR-106a-3p hsa-miR-125a-3p hsa-miR-129-2-3p hsa-miR-129-5p hsa-miR-1306-3p hsa-miR-132-3p hsa-miR-1323 hsa-miR-133a-3p hsa-miR-133b hsa-miR-136-3p hsa-miR-137-3p hsa-miR-138-2-3p hsa-miR-139-3p hsa-miR-141-3p hsa-miR-142-3p hsa-miR-144-3p hsa-miR-145-3p hsa-miR-154-3p hsa-miR-185-3p hsa-miR-1914-3p hsa-miR-19b-1-5p hsa-miR-205-3p hsa-miR-20b-3p hsa-miR-212-5p hsa-miR-217-5p
hsa-miR-22-3p hsa-miR-28-3p hsa-miR-29a-3p hsa-miR-302f hsa-miR-3139 hsa-miR-3145-3p hsa-miR-3163 hsa-miR-326 hsa-miR-335-3p hsa-miR-340-5p hsa-miR-34b-3p hsa-miR-361-3p hsa-miR-378a-5p hsa-miR-378b hsa-miR-378c hsa-miR-378d hsa-miR-378e hsa-miR-378f hsa-miR-409-3p hsa-miR-409-5p hsa-miR-422a hsa-miR-423-5p hsa-miR-4282 hsa-miR-4306 hsa-miR-4317
hsa-miR-4458 hsa-miR-448 hsa-miR-4500 hsa-miR-452-3p hsa-miR-454-3p hsa-miR-455-3p hsa-miR-4644 hsa-miR-4676-3p hsa-miR-487b-3p hsa-miR-493-3p hsa-miR-495-3p hsa-miR-517-5p hsa-miR-5195-3p hsa-miR-526b-3p hsa-miR-542-3p hsa-miR-548c-3p hsa-miR-548d-3p hsa-miR-548m hsa-miR-548o-3p hsa-miR-548x-3p hsa-miR-5590-3p hsa-miR-576-3p hsa-miR-582-3p hsa-miR-587 hsa-miR-624-3p
hsa-miR-668-3p hsa-miR-6884-5p hsa-miR-708-3p hsa-miR-876-5p hsa-miR-892c-3p hsa-miR-93-3p hsa-miR-98-5p hsa-miR-99b-3p
